# epithelial recurrent erosion dystrophy

Organism: Mus musculus
Source: Alliance of Genome Resources disease annotations
Evidence codes: IEA electronic annotation

An epithelial and subepithelial dystrophy that is characterized by frequent painful recurrent corneal erosions, small gray anterior stromal flecks associated with larger focal gray-white disc-shaped, circular, or wreath-like lesions with central clarity.

Associated genes (1):
- Col17a1 (collagen, type XVII, alpha 1): implicated via orthology, IEA based on COL17A1 (Hsa)

Identifier: DOID:0070337
Synonyms: COL17A1; ERED; recurring hereditary corneal erosions
Parent terms: is a autosomal dominant disease; is a epithelial and subepithelial dystrophy
